Organism: Homo sapiens
Source: MSigDB 2026.2.Hs, GO biological process

Members (559):
CNTN4, PTPRF, PSEN1, NRP1, SLC8A2, DSCAM, LZTS1, IL1RAPL1, GHRL, OPHN1, GABPA, RHOA, ACTN2, TNF, NEDD4L, C1QC, SYN2, CTNND2, AKT1, DNAJA3, LRRTM2, LAMA5, PCDHB4, IL10RA, THBS2,
DAB1, SETD5, ARHGAP22, ADAM10, DRD1, MAP2K4, DOCK4, SLC1A1, CDC42, PPFIA2, EPHB1, PCDHB16, FGF7, PTPRS, LZTS3, CDH10, MAP2K1, PCDHB14, FAM107A, ACTG1, RAB17, PCDHB9, SLITRK6, LGI1, TUBB,
NRXN3, POU4F1, ROBO2, ACTBL2, ITGB3, SSH1, GNA13, NCKIPSD, PDXP, LGMN, NTNG1, CLSTN1, ARHGEF15, ACTB, ADGRF1, RAB39B, CDKL5, GABRA5, DACT1, CSMD2, VANGL2, DLG3, PDLIM5, CBLN1, IGLON5,
PDZRN3, SLITRK1, ARF1, ABI3, ITGAM, CAMK1, NRN1, FCGR2B, STK38, WNT7A, GRM5, CNTNAP1, CLN3, LIN7C, BCAN, CLSTN2, SRCIN1, NLGN1, GRID2, NBEA, LRFN5, GABRB3, PLXNC1, IQSEC2, GABRE,
NRXN2, AGO2, GHSR, SRGAP2B, SEMA7A, PALM, PICK1, CHD4, EPHA7, CNTNAP4, CTNNA2, SPTB, SEMA3E, PUM2, CAMKV, CLSTN3, CBLN2, SNCB, EZR, NEDD8, CDK5, NEDD9, DIXDC1, NLGN2, C1QL4,
IL1RAP, GABRG3, PRICKLE1, MEF2C, LRFN1, CRMP1, ZMYND8, SDK1, VSIG10, ICAM5, PLXNA3, RAC3, PCDH17, ARF4, WNT5A, LARGE1, SLITRK3, CARMIL3, NECTIN1, MIR30B, SEMA3F, WNT3A, ERC1, CHRNB1, HAPLN4,
SLC18A3, TENM1, IGSF11, GPRASP3, NPAS4, RTN4R, SPARCL1, SEZ6, ZNF804A, ARHGEF9, PPP1R9B, DAB2IP, LRRC4B, RHOG, AGAP1, SYN1, NUMBL, PLXNA2, PPFIA4, GRIN3A, GRID1, CNTN5, NEUROD2, DTNBP1, PAK3,
GABRA4, GABRA2, SIGMAR1, CASKIN1, DAG1, ARHGAP4, SEMA4D, C1QB, PLXNA1, SHISA7, NGEF, LRRTM3, ADNP, DBN1, TENM4, PTEN, OPCML, SPARC, DISC1, ITGA3, HOMER1, POTEF, ITGB1, GPM6A, TANC1,
LSAMP, RAP1B, FGF22, SHANK2, ABHD17C, PLS3, PLXND1, MYO9A, PPFIBP1, SPOCK2, CTTN, F2R, SENP1, PCDHB6, ZDHHC17, DLG4, DKK1, CHRNB2, PRNP, XKR8, SDK2, SNCA, LRP8, CDH1, SLC6A1,
ASIC2, MUSK, PCDHB10, BDNF, GABRA3, ABI2, PCDHB11, ITSN1, PPFIBP2, POTEJ, BAIAP2, MTMR2, PRICKLE2, CFL1, CNTN2, CDH9, NPTX1, SPTBN2, SIPA1L1, ABHD17B, TRIM47, ST8SIA2, BSN, LRRC4, PFN2,
ERBB3, KY, SH3GL2, ANAPC2, SLITRK2, PTPN13, ERC2, CADM1, KIRREL3, STAU2, LATS1, RPS6KA5, DRP2, EFNA5, ARHGAP44, GABRG1, WASF3, RAPGEF2, CTNNB1, OXT, PPFIA1, NEFH, IGSF21, NEURL1, PCLO,
ERBB4, CRIPT, DNM3, PTK2B, DOCK1, C1QL2, PAFAH1B1, NTN1, HMCN2, ENAH, DLG5, RIMS2, MARK1, RHOB, INSR, APBB2, EFNA1, ADGRL3, PRKCA, FBXO45, PCDHB5, SLC8A3, ARHGAP32, RYK, SEMA4C,
SHANK3, CBLN3, PLXNA4, CDK5R1, EEF2K, POTEE, GRN, VCP, KLK8, MAPRE3, YWHAZ, RIMS1, NRP2, NTNG2, CDC20, SDF4, MESD, SLC30A1, NRXN1, CDH2, UBE3B, SLC12A5, WASL, EPHA4, ARMCX5-GPRASP2,
GIT1, SRPX2, AGRN, LHFPL4, CASP3, RAB29, LIN7A, SLIT1, FARP1, KIF5B, EGLN1, C1QL1, FYN, DOCK10, LMX1A, PTK7, IGF1R, FILIP1, RAC1, MDGA2, APP, INA, SLITRK5, CAPRIN1, CLASP2,
CPEB3, INSYN1, PLXNB3, SYNDIG1, S1PR2, TMEM108, CRKL, AKAP5, ARF6, SRGAP2C, DLGAP3, EFHC2, IL1RAPL2, WNT7B, CAP2, MAP1B, CNTN6, SKP1, WASF1, LAMB1, FZD5, LGI2, LNX1, UTRN, CACNB2,
ACTL8, PCDHB2, RIMS3, NEGR1, GPR158, CAP1, LRP4, CD2AP, DVL1, DLGAP4, SYBU, TENM2, SYNGAP1, ANK3, RAF1, ARHGAP39, C1QA, REST, SORT1, PLXNB2, ZDHHC15, IGSF9, EGFLAM, PPFIA3, CTTNBP2,
SEMA4A, CHRNA7, SHISA6, CYFIP1, L1CAM, NLGN4X, PIN1, FGF13, ZC4H2, DLG1, ELFN1, LRFN4, ADAM22, ARC, SRGAP3, LAMC1, GPC4, ABL1, SRGAP2, MAPT, CX3CR1, NOS1AP, GABRA1, SLITRK4, ZDHHC12,
CRTAC1, PCDHB13, PCDHGC4, RTN4, C1QTNF3, FNTA, LILRB2, CX3CL1, CCDC141, FRMPD4, LRFN3, TUBA1A, PCDH8, ADGRG1, PTPRD, PRMT8, ELFN2, ZNF365, PGRMC1, NLGN3, HTR4, LAMA1, POTEI, DLG2, MYH10,
LRRC4C, GAP43, RAP2A, C5AR1, ITPKA, LIN7B, MIR431, EFNB2, ADD2, STRN4, SEZ6L2, CAPRIN2, INS, KCNK13, TENM3, GABRA6, HIP1R, NEFL, STAU1, EIF4G1, DAAM1, NTM, DNER, UBE2M, FZD9,
ADAM23, SNCG, TLN2, SYN3, DIP2A, ACHE, CHRNA1, LRFN2, ARHGAP33, FZD1, SEZ6L, VSTM5, OGT, TANC2, CAST, AMOT, ADGRL2, DHX36, GPHN, DRD2, VPS35, EPHB2, POTEKP, PTPN1, DBNL,
NAE1, ADGRB3, ZDHHC8, CDH8, NEDD4, CYFIP2, PFN1, PLPPR4, CDH6, ZDHHC2, CRK, KIF1A, CNKSR2, PTPRO, TLR2, GRIN2B, APOE, RAPSN, PCDHB3, GABRG2, WASF2, TREM2, CUX2, CAMK2B, FLRT3,
SMAD3, PCDHGC5, EPHB3, C1QL3, PDZD11, IL10, PRRT1, RELN, CBLN4, GABRB2, SHANK1, SARM1, CACNA2D3, DOK7, LRRK2, C3, DCTN1, ABHD17A, GRIA1, ACTN1, ASIC1, NRCAM, PLXNB1, ROCK1, APPL1,
NLGN4Y, MYOT, SDC2, SNX27, NECTIN3, CHRD, MDGA1, SRGAP1, MYCBP2

Set: GOBP_SYNAPSE_ORGANIZATION
synapse organization
Exact source: GO:0050808
